# MXD1 (MAX dimerization protein 1)

Organism: Homo sapiens
Source: ChEA3, Enrichr query co-occurrence library
Content: the 300 genes that most often appear with the factor in gene lists submitted for enrichment analysis

Co-occurring genes (299):
DUSP12, EGR1, FOS, BHLHE40, ATF3, CDKN1A, KLF6, TNFAIP3, THBS1, JUNB, PPP1R15A, ZFP36, NAMPT, DDIT4, PTGS2, JUN, HOOK2, KLF4, PLAUR, GADD45B, IER3, RGS2, BTG1, FOSL2, NFIL3,
NFKBIZ, SLC38A1, DUSP5, HBEGF, BTG2, NFKBIA, TXNIP, SOCS3, CEBPB, ADM, SLC2A3, IL1B, VEGFA, LONP1, CSRNP1, ETS2, ISG20, NCOA3, BCL6, HECA, CXCL10, IRF1, AURKB, MAFF, SGK1,
GADD45A, SLC7A11, TRIB1, MCL1, PMAIP1, NDRG1, IFIT2, S100A8, HMOX1, GBP2, DUSP6, DLEC1, IFIT3, TSC22D3, S100A9, RSAD2, DDIT3, CXCR4, PFKFB3, BIRC3, IRF7, CD44, ICAM1, CXCL2, IL1RN,
GDF15, CEBPD, ABCA1, UPP1, SOD2, PHLDA1, CD55, NR4A2, SLC2A1, PELI1, ERRFI1, MAFB, SERPINE1, TIPARP, FOSB, RHOB, DDR2, IFIT1, IRS2, SRGN, STAT1, MT2A, ISG15, ID2, ACSL1,
PRDM1, CXCL8, TINAGL1, OASL, ANXA1, EGR2, CITED2, BCL3, MAP3K8, NR4A1, CCL5, ARRDC3, PRNP, EMP1, MYC, SESN2, CD274, CPEB4, HIF1A, TGFBI, ARID5B, CSTB, INSIG1, LDLR, ITM2C,
HERPUD1, IFITM3, CCL2, KDM6B, OAS3, LGALS3, VSIG2, PXDN, CCNG2, TENT5A, S100A6, NABP1, VCAN, LRIG1, MTHFD2, GLRX, GEM, PDE4B, LCN2, ZFP36L1, IL1R2, KLHL24, CREBRF, IFIH1, STX11,
LYN, PNRC1, NR4A3, SLFN5, TRIB3, TRAF3, IFRD1, IER5, BCL2L11, HSPA1A, TNFSF10, PLK2, UGCG, CCN1, KLF9, G0S2, TIMP1, TENT5C, KLF2, GCH1, MX1, SLC7A5, IL7R, PDPK1, PGAP3,
NIBAN1, OAS2, NCF2, MMP9, KLF10, ID1, SDC4, CTSS, FGL2, STAT3, SAMD9L, FTH1, TGM2, IFITM1, VIM, CREB5, C3, LGALS13, NEDD9, CD83, GLUL, DPYSL2, CCND2, ELL2, CFLAR,
IFI44, FOSL1, JUND, CA2, DUSP4, TOB1, GABARAPL1, UBE2L6, CXCL1, NUPR1, SMOX, ZC3H12A, DUSP2, RNF19B, LITAF, COLEC11, TLR2, IL6, STK17B, ANXA2, CYP1B1, SERPINB8, MARCKSL1, BASP1, SLPI,
PLIN2, STAT2, SQSTM1, TNFAIP2, ARRDC4, CMPK2, CHAC1, RIGI, WARS1, ZFP36L2, KDM7A, LGALS3BP, CNTN1, ID3, PLBD1, SELL, IRAK2, GRN, FBXO32, CCN2, IRF2BP2, PLPPR3, CTSB, HSPA5, JAG1,
ETS1, PARP14, CD74, IER2, SLC16A6, PLEK, AHR, EDN1, COTL1, SERTAD1, CD14, ADAM8, SERPINB2, RND3, AHNAK, RGS1, CXCL16, SLC16A3, HELZ2, USP18, FN1, PRKCSH, AREG, PTPRE, PARP9,
SEC14L2, HOOK1, HOOK3, PLSCR1, SMAD7, XBP1P1, SLC25A37, DUSP10, CEMIP2, MARCKS, INHBA, LY6E, FASN, ASNS, RBM47, SOCS1, GADD45G, EFNA2, TNFRSF1B, SORL1, NINJ1, CTDSP2, IFITM2, PLK3
